Factor: IRF4 (interferon regulatory factor 4) (part 4 of 7)
Species: Homo sapiens
Database: GTRD 20.06
Method: at least one ChIP-seq meta-cluster of the factor in the promoter, -1000 to +100 bp from the transcription start site

Bound genes, continued:
ENSG00000279635, ENSG00000279641, ENSG00000279663, ENSG00000279673, ENSG00000279684, ENSG00000279691, ENSG00000279693, ENSG00000279696, ENSG00000279708, ENSG00000279711, ENSG00000279742, ENSG00000279748, ENSG00000279752, ENSG00000279753, ENSG00000279775, ENSG00000279799, ENSG00000279809, ENSG00000279819, ENSG00000279827, ENSG00000279840, ENSG00000279861, ENSG00000279865, ENSG00000279877, ENSG00000279879, ENSG00000279884,
ENSG00000279886, ENSG00000279901, ENSG00000279923, ENSG00000279964, ENSG00000279983, ENSG00000279988, ENSG00000280014, ENSG00000280022, ENSG00000280032, ENSG00000280040, ENSG00000280046, ENSG00000280048, ENSG00000280050, ENSG00000280103, ENSG00000280109, ENSG00000280129, ENSG00000280132, ENSG00000280138, ENSG00000280157, ENSG00000280161, ENSG00000280166, ENSG00000280177, ENSG00000280186, ENSG00000280187, ENSG00000280194,
ENSG00000280198, ENSG00000280205, ENSG00000280233, ENSG00000280269, ENSG00000280277, ENSG00000280300, ENSG00000280303, ENSG00000280304, ENSG00000280326, ENSG00000280331, ENSG00000280351, ENSG00000280359, ENSG00000280365, ENSG00000280367, ENSG00000280379, ENSG00000280390, ENSG00000280400, ENSG00000280414, ENSG00000280417, ENSG00000280426, ENSG00000280440, ENSG00000280530, ENSG00000280571, ENSG00000280607, ENSG00000280649,
ENSG00000280671, ENSG00000280717, ENSG00000280734, ENSG00000280744, ENSG00000280778, ENSG00000280852, ENSG00000280890, ENSG00000280893, ENSG00000280916, ENSG00000280987, ENSG00000281010, ENSG00000281126, ENSG00000281311, ENSG00000281348, ENSG00000281501, ENSG00000281571, ENSG00000281613, ENSG00000281620, ENSG00000281656, ENSG00000281741, ENSG00000281808, ENSG00000281938, ENSG00000282199, ENSG00000282278, ENSG00000282381,
ENSG00000282527, ENSG00000282682, ENSG00000282827, ENSG00000282836, ENSG00000282840, ENSG00000282870, ENSG00000282950, ENSG00000282988, ENSG00000282995, ENSG00000282996, ENSG00000283064, ENSG00000283138, ENSG00000283142, ENSG00000283143, ENSG00000283147, ENSG00000283162, ENSG00000283186, ENSG00000283189, ENSG00000283201, ENSG00000283208, ENSG00000283220, ENSG00000283224, ENSG00000283233, ENSG00000283245, ENSG00000283263,
ENSG00000283265, ENSG00000283321, ENSG00000283332, ENSG00000283339, ENSG00000283352, ENSG00000283411, ENSG00000283445, ENSG00000283485, ENSG00000283515, ENSG00000283528, ENSG00000283549, ENSG00000283563, ENSG00000283580, ENSG00000283590, ENSG00000283619, ENSG00000283623, ENSG00000283657, ENSG00000283679, ENTPD1, ENTPD1-AS1, ENTPD2, ENTPD3-AS1, ENTPD4, ENTPD6, ENTPD7,
ENTPD8, ENTR1, ENTREP1, ENTREP2, ENTREP3, ENY2, EOGT, EOLA1, EOLA1-DT, EOLA2, EOLA2-DT, EOMES, EP300, EP300-AS1, EP400, EPAS1, EPB41, EPB41L1, EPB41L2, EPB41L3, EPB41L4A, EPB41L4B, EPB41L5, EPC1, EPC1-AS1,
EPC2, EPCIP-AS1, EPDR1, EPG5, EPHA1, EPHA10, EPHA3, EPHA4, EPHA7, EPHB1, EPHB3, EPHB6, EPHX1, EPHX2, EPHX3, EPM2A, EPM2A-DT, EPM2AIP1, EPN1, EPN2, EPN2-AS1, EPOP, EPOR, EPPIN, EPPK1,
EPRS1, EPS15, EPS15-AS1, EPS15L1, EPS8, EPS8L1, EPS8L2, EPSTI1, ERAL1, ERAP1, ERAP2, ERAS, ERBB2, ERBB3, ERBB4, ERBIN, ERC1, ERC2, ERCC1, ERCC2, ERCC3, ERCC4, ERCC5, ERCC6, ERCC6L,
ERCC6L2, ERCC6L2-AS1, ERCC8, EREG, ERF, ERFE, ERG28, ERGIC1, ERGIC2, ERGIC3, ERH, ERI1, ERI2, ERICH1, ERICH3, ERICH6, ERICH6-AS1, ERLEC1, ERLIN1, ERLIN2, ERMAP, ERMARD, ERMN, ERMP1, ERN1,
ERO1A, ERO1B, ERP29, ERP44, ERRFI1, ERV3-1, ERVK3-1, ESAM, ESAM-AS1, ESCO1, ESCO2, ESD, ESF1, ESPL1, ESPNL, ESR1, ESR2, ESRP1, ESRP2, ESRRA, ESRRG, ESS2, ESYT1, ESYT2, ESYT3,
ETAA1, ETDC, ETFA, ETFB, ETFBKMT, ETFDH, ETFRF1, ETHE1, ETNK1, ETNK1-DT, ETNK2, ETNPPL, ETS1, ETS1-AS1, ETS2, ETV1, ETV2, ETV3, ETV4, ETV5, ETV6, ETV7, EVA1A, EVA1A-AS, EVA1B,
EVA1C, EVC2, EVI2A, EVI2B, EVI5, EVI5L, EVL, EWSR1, EXD1, EXD2, EXD3, EXO1, EXO5, EXOC1, EXOC2, EXOC3, EXOC4, EXOC5, EXOC6B, EXOC7, EXOC8, EXOG, EXOSC1, EXOSC10, EXOSC2,
EXOSC3, EXOSC4, EXOSC5, EXOSC6, EXOSC7, EXOSC8, EXOSC8P1, EXOSC9, EXPH5, EXT1, EXT2, EXTL1, EXTL2, EXTL3, EXTL3-AS1, EYA1, EYA3, EZH1, EZH2, EZR, EZR-AS1, F11R, F12, F2R, F2RL3,
F5, F8, FA2H, FAABTP, FAAH, FAAH2, FAAP100, FAAP20, FAAP24, FABP5, FABP5P3, FABP5P5, FABP6, FADD, FADS1, FADS2, FAF1, FAF2, FAH, FAHD1, FAHD2A, FAIM, FALEC, FAM107B, FAM110A,
FAM111A, FAM111A-DT, FAM111B, FAM114A1, FAM114A2, FAM117A, FAM117B, FAM120A, FAM120AOS, FAM120B, FAM120C, FAM124A, FAM131A, FAM131B, FAM131B-AS2, FAM131C, FAM133A, FAM133B, FAM133GP, FAM135A, FAM135A-AS1, FAM13A, FAM13B, FAM13C, FAM149A,
FAM149B1, FAM151B, FAM151B-DT, FAM153CP, FAM156A, FAM157A, FAM161A, FAM161B, FAM162A, FAM167A, FAM168A, FAM168B, FAM169A, FAM169BP, FAM171A1, FAM171A2, FAM171B, FAM174A, FAM174A-DT, FAM174B, FAM174C, FAM177B, FAM184A, FAM185A, FAM187A,
FAM193A, FAM193B, FAM199X, FAM204A, FAM20A, FAM20B, FAM216A, FAM217B, FAM218A, FAM219A, FAM219B, FAM21EP, FAM220A, FAM221A, FAM221B, FAM222A, FAM222A-AS1, FAM222B, FAM225A, FAM227A, FAM227B, FAM228B, FAM229B, FAM234A, FAM234B,
FAM241A, FAM241B, FAM24B, FAM32A, FAM3A, FAM3C, FAM43A, FAM47E, FAM47E-STBD1, FAM50A, FAM50B, FAM53B, FAM66B, FAM66C, FAM76A, FAM76B, FAM78A, FAM78B, FAM81A, FAM81B, FAM86B1, FAM86B3P, FAM86C2P, FAM86DP, FAM86EP,
FAM86FP, FAM86HP, FAM86JP, FAM86KP, FAM87B, FAM88B, FAM89A, FAM89B, FAM8A1, FAM90A1, FAM91A1, FAM9B, FAN1, FANCA, FANCB, FANCD2, FANCE, FANCG, FANCI, FANCL, FANCM, FANK1, FAR1, FAR2, FAR2-AS1,
FAR2P2, FARP1, FARP2, FARS2, FARSA, FAS, FASN, FASTK, FASTKD1, FASTKD2, FASTKD3, FASTKD4, FASTKD5, FAT1, FAT3, FAU, FAUP4, FBF1, FBH1, FBL, FBLIM1, FBLN7, FBN1, FBN1-DT, FBN2,
FBP1, FBRS, FBRSL1, FBXL12, FBXL13, FBXL14, FBXL15, FBXL16, FBXL17, FBXL18, FBXL19, FBXL19-AS1, FBXL2, FBXL20, FBXL3, FBXL4, FBXL5, FBXL6, FBXL7, FBXL8, FBXL9P, FBXO10, FBXO11, FBXO15, FBXO16,
FBXO17, FBXO2, FBXO21, FBXO22, FBXO24, FBXO25, FBXO27, FBXO28, FBXO3, FBXO30, FBXO31, FBXO32, FBXO33, FBXO34, FBXO34-AS1, FBXO36, FBXO38, FBXO4, FBXO40, FBXO41, FBXO42, FBXO43, FBXO44, FBXO45, FBXO46,
FBXO48, FBXO5, FBXO6, FBXO7, FBXO8, FBXO9, FBXW11, FBXW2, FBXW5, FBXW7, FBXW8, FBXW9, FCAMR, FCER1G, FCER2, FCF1, FCGRT, FCHO1, FCHO2, FCHSD1, FCHSD2, FCMR, FCRL2, FCRL3, FCRL3-AS1,
FCRL4, FCRL5, FCRL6, FCRLA, FCRLB, FCSK, FDFT1, FDPS, FDPSP9, FDX1, FDX2, FDXACB1, FDXR, FECH, FEM1A, FEM1B, FEM1C, FENDRR, FER, FER1L4, FERMT1, FERMT3, FERRY3, FEZ2, FEZF1,
FEZF1-AS1, FFAR3, FGD1, FGD2, FGD3, FGD4, FGD5-AS1, FGD6, FGF11, FGF12, FGF14-AS2, FGF14-IT1, FGF18, FGF2, FGF22, FGF7, FGF8, FGF9, FGFBP2, FGFR1, FGFR1OP2, FGFR2, FGFR3, FGFR4, FGFRL1,
FGGY, FGL2, FGR, FH, FHAD1, FHDC1, FHIP1A, FHIP1B, FHIP2A, FHIP2B, FHIT, FHL1, FHL1P1, FHL2, FHL3, FHOD1, FHOD3, FIBCD1, FIBP, FICD, FIG4, FIGN, FIGNL1, FILIP1L, FIP1L1,
FIRRE, FIRRM, FIS1, FITM2, FIZ1, FJX1, FKBP10, FKBP11, FKBP14, FKBP15, FKBP1A, FKBP2, FKBP3, FKBP4, FKBP5, FKBP7, FKBP8, FKBP9, FKBPL, FKRP, FKTN, FKTN-AS1, FLAD1, FLCN, FLG-AS1,
FLI1, FLII, FLJ13224, FLJ30679, FLJ33534, FLJ38576, FLJ46284, FLNA, FLNB, FLNC-AS1, FLOT1, FLOT2, FLRT3, FLT1, FLT3LG, FLVCR1, FLVCR1-DT, FLVCR2, FLYWCH1, FLYWCH2, FMC1, FMC1-LUC7L2, FMN1, FMNL1, FMNL2,
FMNL3, FMO4, FMO5, FMR1, FMR1-AS1, FN1, FN3K, FN3KRP, FNBP1, FNBP1L, FNBP4, FNDC1-AS1, FNDC11, FNDC3A, FNDC3B, FNDC5, FNDC7, FNIP1, FNTA, FNTB, FO704657.1, FOCAD, FOCAD-AS1, FOLH1, FOS,
FOSB, FOSL1, FOSL2, FOXA1, FOXA3, FOXD1, FOXD3, FOXD3-AS1, FOXF1, FOXI3, FOXJ1, FOXJ3, FOXK1, FOXK2, FOXM1, FOXN2, FOXN3, FOXN3-AS1, FOXN4, FOXO1, FOXO3, FOXO4, FOXP1, FOXP2, FOXP4,
FOXP4-AS1, FOXRED1, FOXRED2, FOXS1, FPGS, FPGT, FPGT-TNNI3K, FPR1, FPR2, FPR3, FRA10AC1, FRAS1, FRAT1, FRAT2, FRG1, FRG1-DT, FRG1BP, FRG1CP, FRG1HP, FRK, FRMD3, FRMD4B, FRMD5, FRMD6, FRMD6-AS1,
FRMD8, FRMPD1, FRMPD4, FRRS1, FRS2, FRS3, FRY, FRYL, FSAF1, FSCN1, FSD1, FSD1L, FSD2, FSIP1, FSIP2, FST, FSTL1, FSTL3, FSTL4, FSTL5, FTCD, FTCDNL1, FTH1, FTL, FTO,
FTSJ1, FTSJ3, FTX, FUBP1, FUBP3, FUCA1, FUCA2, FUNDC1, FUNDC2, FUOM, FURIN, FUS, FUT4, FUT8, FUZ, FXN, FXR1, FXR2, FXYD2, FXYD5, FXYD6, FXYD7, FYB1, FYCO1, FYN,
FYRD1, FYTTD1, FZD1, FZD2, FZD3, FZD4-DT, FZD5, FZD6, FZD7, FZD8, FZD9, FZR1, G2E3, G2E3P1, G3BP1, G3BP1P1, G3BP2, G6PC3, G6PD, GAA, GAB1, GAB2, GABARAP, GABARAPL1, GABARAPL2,
GABBR1, GABPA, GABPB1, GABPB2, GABRA6, GABRB2, GABRQ, GACAT2, GAD1, GADD45A, GADD45B, GADD45G, GADD45GIP1, GAK, GAL3ST2, GAL3ST4, GALC, GALE, GALK1, GALK2, GALM, GALNS, GALNT1, GALNT10, GALNT11,
GALNT12, GALNT14, GALNT18, GALNT2, GALNT3, GALNT4, GALNT5, GALNT6, GALNT7, GALNT7-DT, GALT, GAMT, GAN, GANAB, GANC, GAPDH, GAPDHP16, GAPDHP49, GAPVD1, GAR1, GAR1-DT, GAREM1, GAREM2, GARIN3, GARIN5A,
GARNL3, GARRE1, GARS1, GART, GAS1RR, GAS2, GAS2L1, GAS2L3, GAS5, GAS6, GAS6-DT, GAS7, GASK1B-AS1, GATA3, GATA3-AS1, GATAD1, GATAD2A, GATAD2B, GATB, GATC, GATD1, GATD1-DT, GATM, GBA1, GBA1LP,
GBA2, GBF1, GBP1, GBP1P1, GBP3, GBP4, GBP6, GBX1, GC, GCA, GCAT, GCAWKR, GCC1, GCC2, GCC2-AS1, GCDH, GCFC2, GCH1, GCHFR, GCLC, GCLM, GCN1, GCNT1, GCNT2P1, GCOM1,
GCSAM, GCSAML, GCSIR, GDA, GDAP1, GDAP2, GDE1, GDF15, GDF5, GDF9, GDI1, GDI2, GDNF, GDPD1, GDPD5, GDPGP1, GEM, GEMIN2, GEMIN4, GEMIN5, GEMIN6, GEMIN7, GEMIN8, GEN1, GET1,
GET3, GET4, GFAP, GFER, GFI1, GFI1B, GFM1, GFM2, GFOD1, GFOD2, GFOD3P, GFPT1, GFPT2, GFRA1, GFRA2, GFUS, GGA1, GGA2, GGA3, GGACT, GGCT, GGCTP1, GGCX, GGH, GGNBP2,
GGPS1, GGT1, GGT6, GGT7, GH1, GH2, GHDC, GHET1, GHITM, GHRHR, GHRL, GID4, GID8, GIGYF2, GIHCG, GIMAP1, GIMAP1-GIMAP5, GIMAP2, GIMAP5, GIN1, GINM1, GINS1, GINS2, GINS3, GINS4,
GIPC1, GIPC2, GIPR, GIRGL, GIT1, GIT2, GJA1, GJB2, GJB6, GJC1, GJC3, GK, GK5, GKAP1, GLA, GLB1, GLB1L, GLB1L3, GLCCI1, GLCE, GLDC, GLE1, GLG1, GLI1, GLI3,
GLI4, GLIPR1, GLIPR1L1, GLIPR1L2, GLIS1, GLIS2, GLIS2-AS1, GLIS3, GLMN, GLMP, GLO1, GLOD4, GLOD5, GLRA1, GLRA2, GLRA3, GLRX, GLRX2, GLRX3, GLRX5, GLS, GLS2, GLT1D1, GLT8D1, GLT8D2,
GLTC1, GLTP, GLUD1, GLUD1P2, GLUD1P3, GLUL, GLYATL1-AS1, GLYCTK, GLYR1, GM2A, GMCL1, GMDS, GMDS-DT, GMEB2, GMFB, GMFG, GMIP, GMNC, GMNN, GMPPA, GMPR, GMPR2, GMPS, GNA12, GNA13,
GNA14-AS1, GNA15-DT, GNAI1, GNAI2, GNAI3, GNAL, GNAO1, GNAO1-DT, GNAQ, GNAS, GNAS-AS1, GNAT1, GNAZ, GNB1, GNB1-DT, GNB1L, GNB2, GNB3, GNB4, GNB5, GNE, GNG10, GNG2, GNG4, GNG5,
GNG7, GNGT2, GNL1, GNL2, GNL3, GNL3L, GNLY, GNMT, GNPAT, GNPDA1, GNPDA2, GNPNAT1, GNPTAB, GNPTG, GNRHR2, GNS, GOLGA1, GOLGA2, GOLGA2P11, GOLGA3, GOLGA4, GOLGA4-AS1, GOLGA5, GOLGA7, GOLGA7B,
GOLGA7B-DT, GOLGA8A, GOLGA8B, GOLGA8M, GOLGB1, GOLIM4, GOLM1, GOLM2, GOLPH3, GOLPH3L, GOLT1A, GOLT1B, GON4L, GON7, GOPC, GORAB, GORAB-AS1, GORASP1, GORASP2, GOSR1, GOSR2, GOT1, GOT1-DT, GOT2, GOT2P7,
GP1BA, GPAA1, GPALPP1, GPAM, GPANK1, GPAT3, GPAT4, GPATCH11, GPATCH2, GPATCH2L, GPATCH3, GPATCH4, GPATCH8, GPBP1, GPBP1L1, GPC1, GPC1-AS1, GPC4, GPC5, GPC6, GPCPD1, GPD1L, GPD2, GPER1, GPHN,
GPHRA, GPHRB, GPI, GPKOW, GPLD1, GPM6A, GPN1, GPN2, GPN3, GPNMB, GPR101, GPR107, GPR108, GPR12, GPR132, GPR137, GPR137B, GPR137C, GPR141, GPR146, GPR155, GPR156, GPR157, GPR160, GPR162,
GPR17, GPR171, GPR176, GPR176-DT, GPR18, GPR180, GPR183, GPR19, GPR199P, GPR34, GPR35, GPR37, GPR55, GPR6, GPR63, GPR65, GPR68, GPR78, GPR82, GPR84, GPR87, GPR89P, GPRASP1, GPRASP3, GPRC5A,
GPRC5B, GPRC5C, GPRC5D, GPRIN1, GPS1, GPS2, GPS2P2, GPSM2, GPSM3, GPT2, GPX1, GPX4, GPX7, GPX8, GRAMD1A, GRAMD1B, GRAMD1C, GRAMD2B, GRAMD4, GRAP2, GRASLND, GRB10, GRB14, GRB2, GRB7,
GREB1, GREB1L, GREB1L-DT, GREM2, GRHL1, GRHL2, GRHL3, GRHPR, GRIA4, GRIFIN, GRIK4, GRIK5, GRIN2A, GRIN2C, GRIN3B, GRINA, GRIPAP1, GRK2, GRK3, GRK3-AS1, GRK4, GRK5, GRK6, GRM7-AS3, GRM8,
GRN, GRPEL1, GRPEL2, GRPR, GRSF1, GRWD1, GS1-24F4.2, GSAP, GSDMB, GSDMC, GSDMD, GSDME, GSE1, GSEC, GSG1, GSK3A, GSK3B, GSK3B-DT, GSKIP, GSN, GSPT1, GSPT2, GSR, GSS, GSTA3,
GSTA4, GSTCD, GSTK1, GSTM1, GSTM2, GSTM4, GSTO1, GSTO2, GSTP1, GSTZ1, GTF2A1, GTF2A1-AS1, GTF2A2, GTF2B, GTF2E1, GTF2E2, GTF2F1, GTF2F2, GTF2H1, GTF2H2C, GTF2H3, GTF2H4, GTF2H5, GTF2I, GTF2IP12,
GTF2IP4, GTF2IRD1, GTF2IRD1P1, GTF2IRD2B, GTF3A, GTF3C1, GTF3C2, GTF3C2-AS2, GTF3C3, GTF3C4, GTF3C5, GTF3C6, GTPBP1, GTPBP2, GTPBP3, GTPBP4, GTPBP6, GTPBP8, GTSE1, GTSE1-DT, GTSF1, GTSF1L, GUCA1B, GUCD1, GUCY1A1,
GUCY1A2, GUCY1B1, GUCY2D, GUF1, GUK1, GULP1, GUSB, GUSBP1, GUSBP11, GUSBP2, GUSBP5, GVINP1, GVQW3, GXYLT1, GXYLT1P5, GYG1, GYPA, GYPC, GYS1, GZF1, GZMA, GZMB, GZMH, GZMOP, H1-1,
H1-10, H1-2, H1-3, H1-4, H1-5, H1-9P, H2AC10P, H2AC11, H2AC12, H2AC13, H2AC14, H2AC15, H2AC16, H2AC17, H2AC20, H2AC21, H2AC25, H2AC4, H2AC6, H2AC7, H2AC8, H2AL3, H2AX, H2AZ1, H2AZ2,
H2AZ2-DT, H2BC10, H2BC11, H2BC12, H2BC13, H2BC14, H2BC15, H2BC16P, H2BC17, H2BC18, H2BC20P, H2BC21, H2BC26, H2BC27P, H2BC3, H2BC4, H2BC5, H2BC6, H2BC7, H2BC8, H2BC9, H3-3A, H3-3B, H3C10, H3C11,
H3C12, H3C13, H3C4, H3C6, H3C7, H3C8, H3C9P, H3P1, H3P11, H3P3, H3P32, H3P33, H3P41, H3P42, H3P9, H4C1, H4C11, H4C12, H4C13, H4C16, H4C2, H4C3, H4C4, H4C5, H4C8,
H6PD, HABP4, HACD1, HACD2, HACD3, HACE1, HACL1, HACL2, HADHA, HADHB, HAGH, HAGHL, HAL, HAMP, HAP1, HAPLN1, HAPLN2, HAPLN3, HAPSTR1, HAR1B, HARBI1, HARS1, HARS2, HAS2, HAS2-AS1,
HAS3, HASPIN, HAT1, HAUS1, HAUS2, HAUS4, HAUS5, HAUS5-DT, HAUS6, HAUS7, HAUS8, HAVCR2, HAX1, HBB, HBD, HBEGF, HBP1, HBS1L, HCCS, HCCS-DT, HCFC1, HCFC1-AS1, HCFC1R1, HCFC2, HCG18,
HCG20, HCG25, HCG27, HCG9, HCK, HCLS1, HCN1, HCN3, HCP5, HCRTR1, HDAC1, HDAC10, HDAC11, HDAC11-AS1, HDAC2, HDAC3, HDAC4, HDAC4-AS1, HDAC5, HDAC6, HDAC7, HDAC8, HDAC9, HDDC3, HDGF,
HDGFL1, HDGFL2, HDGFL3, HDHD2, HDHD3, HDHD5, HDHD5-AS1, HDIP1, HDLBP, HEATR1, HEATR3, HEATR5A, HEATR5A-DT, HEATR5B, HEATR6, HEBP1, HEBP2, HECA, HECTD1, HECTD2, HECTD3, HECTD4, HECW1, HECW2, HECW2-AS1,
HEIH, HELB, HELLS, HELQ, HELZ, HELZ2, HEMGN, HEMK1, HEMK2, HENMT1, HEPH, HERC1, HERC3, HERC4, HERC5, HERC6, HERPUD1, HERPUD2, HERPUD2-AS1, HES1, HES4, HES6, HESX1, HEXA, HEXA-AS1,
HEXB, HEXD, HEXIM1, HEXIM2, HEY1, HEY2, HEY2-AS1, HEYL, HFE, HGFAC, HGH1, HGS, HGSNAT, HHAT, HHATL, HHLA2, HIBADH, HIBCH, HIC1, HID1, HIF1A, HIF1A-AS3, HIF1AN, HIGD1A, HIGD2A,
HIGD2B, HIKESHI, HILPDA, HILPDA-AS1, HINT1, HINT2, HINT3, HIP1, HIPK1, HIPK1-AS1, HIPK2, HIPK3, HIRA, HIRIP3, HIST1H3B, HIST2H2AA3, HIST2H2AA4, HIVEP1, HIVEP2, HIVEP3, HJURP, HJV, HK1, HK2, HK2-DT,
HLA-A, HLA-B, HLA-C, HLA-DMA, HLA-DMB, HLA-DPA1, HLA-DPB1, HLA-DQA1, HLA-DQB1, HLA-DQB1-AS1, HLA-DRA, HLA-DRB1, HLA-DRB5, HLA-E, HLA-F, HLA-F-AS1, HLA-G, HLA-L, HLCS, HLF, HLTF, HLTF-AS1, HLX, HLX-AS1, HM13,
HM13-IT1, HMBOX1, HMBS, HMCES, HMCN1, HMG20A, HMG20B, HMGA1, HMGA2, HMGB1, HMGB2, HMGB3, HMGB3P22, HMGB3P4, HMGCL, HMGCR, HMGCS1, HMGN1, HMGN1P23, HMGN1P6, HMGN2, HMGN3, HMGN4, HMGN5, HMGXB3,
HMGXB4, HMHB1, HMMR, HMOX1, HMOX2, HMSD, HNF1B, HNF4A, HNF4A-AS1, HNF4G, HNRNPA0, HNRNPA1, HNRNPA1P49, HNRNPA2B1, HNRNPA3, HNRNPAB, HNRNPC, HNRNPD, HNRNPDL, HNRNPF, HNRNPH1, HNRNPH2, HNRNPH3, HNRNPK, HNRNPL,
HNRNPLL, HNRNPM, HNRNPU, HNRNPUL1, HNRNPUL2, HNRNPUL2-BSCL2, HOMER1, HOMER2, HOMER3, HOMEZ, HOOK1, HOOK2, HOOK3, HOPX, HORMAD2, HOTAIR, HOTAIRM1, HOXA1, HOXA10-AS, HOXA10-HOXA9, HOXA13, HOXA5, HOXA6, HOXB-AS1, HOXB2,
HOXB3, HOXB4, HOXB5, HOXB6, HOXC-AS2, HOXC10, HOXC4, HOXC5, HOXD9, HP1BP3, HPCA, HPCAL1, HPCAL4, HPDL, HPF1, HPRT1, HPS1, HPS3, HPS4, HPS5, HPS6, HPSE, HPX, HRAS, HRG,
HRH2, HRH3, HROB, HS1BP3, HS2ST1, HS3ST1, HS3ST4, HS3ST5, HS6ST1, HS6ST3, hsa-mir-423, HSBP1, HSBP1L1, HSCB, HSD11B1, HSD11B1-AS1, HSD11B1L, HSD17B1, HSD17B1-AS1, HSD17B11, HSD17B12, HSD17B14, HSD17B2, HSD17B4, HSD17B6,
HSD17B7, HSD17B7P2, HSD17B8, HSD3B7, HSD52, HSDL1, HSDL2, HSF1, HSF2, HSF2BP, HSF4, HSH2D, HSP90AA1, HSP90AB1, HSP90AB3P, HSP90B1, HSPA12A, HSPA13, HSPA14, HSPA1A, HSPA1B, HSPA1L, HSPA2, HSPA2-AS1, HSPA4,
HSPA4L, HSPA5, HSPA5-DT, HSPA6, HSPA8, HSPA9, HSPB1, HSPB6, HSPB9, HSPBAP1, HSPBP1, HSPD1, HSPE1, HSPE1-MOB4, HSPE1P27, HSPG2, HSPH1, HTATIP2, HTATSF1, HTD2, HTR1A, HTR1E, HTR2B, HTR5A, HTR7,
HTR7P1, HTRA2, HTT, HTT-AS, HUNK, HUS1, HUWE1, HVCN1, HYAL2, HYAL3, HYCC1, HYCC2, HYI, HYI-AS1, HYKK, HYLS1, HYOU1, IAH1, IARS1, IARS2, IBA57, IBA57-DT, IBTK, ICA1, ICA1L,
ICAM1, ICAM2, ICAM3, ICAM4, ICAM4-AS1, ICAM5, ICE1, ICE2, ICMT, ICMT-DT, ICOS, ID1, ID2, ID2-AS1, ID3, IDE, IDH1, IDH1-AS1, IDH3A, IDH3B, IDH3G, IDI1, IDI2-AS1, IDNK, IDO1,
IDS, IDUA, IER2, IER3, IER3IP1, IER5, IER5L, IFFO1, IFFO2, IFI16, IFI27L1, IFI27L2, IFI30, IFI35, IFI44, IFI44L, IFI6, IFIH1, IFIT1, IFIT2, IFIT3, IFIT5, IFITM1, IFITM2, IFNA11P,
IFNAR1, IFNAR2, IFNG, IFNG-AS1, IFNGR1, IFNGR2, IFNLR1, IFNWP19, IFRD1, IFRD2, IFT122, IFT140, IFT172, IFT20, IFT22, IFT25, IFT27, IFT38, IFT43, IFT46, IFT52, IFT56, IFT57, IFT70A, IFT70B,
IFT74, IFT74-AS1, IFT80, IFT81, IFT88, IFTAP, IGBP1, IGDCC4, IGF1, IGF1R, IGF2BP2, IGF2BP3, IGF2R, IGFBP2, IGFBP3, IGFBP7, IGFL3, IGFL4, IGFLR1, IGHMBP2, IGHV1-3, IGHV7-27, IGHV7-34-1, IGHVIII-82, IGKC,
IGKV1-8, IGKV1D-8, IGKV4-1, IGLC1, IGLJCOR18, IGLV1-36, IGLV1-40, IGLV1-47, IGLV1-51, IGLV11-55, IGLV3-19, IGLV3-25, IGLV3-27, IGLV3-32, IGLV4-3, IGLV4-60, IGLV4-69, IGLV6-57, IGLV8-61, IGLV9-49, IGLVV-66, IGSF11, IGSF3, IGSF9, IGSF9B,
IK, IKBIP, IKBKB, IKBKB-DT, IKBKE, IKBKG, IKZF1, IKZF2, IKZF3, IKZF4, IKZF5, IL10RA, IL10RB, IL11RA, IL12A, IL12A-AS1, IL12B, IL12RB1, IL12RB2, IL13, IL13RA1, IL15, IL15RA, IL16, IL17C,
IL17D, IL17RA, IL17RB, IL17RC, IL17RD, IL17RE, IL18, IL18R1, IL19, IL1A, IL1R1, IL1R2, IL1RAP, IL1RN, IL20, IL20RA, IL21, IL21R, IL23A, IL23R, IL24, IL26, IL27, IL2RA, IL2RB,
IL2RG, IL31RA, IL32, IL34, IL36B, IL40, IL4I1, IL4R, IL5, IL5RA, IL6, IL6-AS1, IL6R, IL6R-AS1, IL6ST, IL6ST-DT, IL7, IL7R, IL9R, ILDR1, ILDR2, ILF2, ILF3, ILF3-DT, ILK,
ILKAP, ILRUN, ILRUN-AS1, IMMP1L, IMMP2L, IMMT, IMP3, IMP4, IMPA1, IMPA2, IMPACT, IMPDH1, IMPDH2, IMPG1, INAFM1, INAFM2, INAVA, INCA1, INCENP, INF2, ING1, ING2, ING2-DT, ING3, ING4,
ING5, INHBA, INIP, INKA1, INKA2, INKA2-AS1, INO80, INO80B, INO80B-WBP1, INO80C, INO80D, INO80E, INPP1, INPP4A, INPP4B, INPP5A, INPP5B, INPP5D, INPP5E, INPP5F, INPP5K, INPPL1, INSC, INSIG1, INSIG1-DT,
INSIG2, INSL6, INSM2, INSR, INTS1, INTS10, INTS11, INTS12, INTS13, INTS14, INTS15, INTS2, INTS3, INTS4, INTS5, INTS6, INTS6-AS1, INTS6L, INTS6L-AS1, INTS7, INTS8, INTS9, INTU, INVS, IP6K1,
IP6K2, IPCEF1, IPMK, IPO11, IPO13, IPO4, IPO5, IPO7, IPO8, IPO9, IPO9-AS1, IPPK, IQANK1, IQCB1, IQCC, IQCE, IQCF3, IQCF4P, IQCH, IQCH-AS1, IQCK, IQGAP1, IQGAP2, IQGAP3, IQSEC1,
IRAG1-AS1, IRAG2, IRAK1, IRAK1BP1, IRAK2, IRAK3, IRAK4, IREB2, IRF1, IRF2, IRF2-DT, IRF2BP1, IRF2BP2, IRF2BPL, IRF3, IRF4, IRF5, IRF6, IRF7, IRF8, IRF9, IRGM, IRGQ, IRS1, IRS2,
IRX5, ISCA1, ISCA2, ISCU, ISG15, ISG20, ISG20L2, ISL2, ISLR2, ISM1, ISOC1, ISOC2, IST1, ISX, ISY1, ISY1-RAB43, ISYNA1, ITCH, ITFG1, ITFG2, ITFG2-AS1, ITGA1, ITGA10, ITGA2, ITGA2B,
ITGA3, ITGA4, ITGA5, ITGA6, ITGA7, ITGA8, ITGA9, ITGA9-AS1, ITGAE, ITGAL, ITGAM, ITGAV, ITGAX, ITGB1, ITGB1-DT, ITGB1BP1, ITGB1BP2, ITGB2, ITGB2-AS1, ITGB3, ITGB3BP, ITGB4, ITGB5, ITGB6, ITGB7,
ITGB8, ITIH1, ITIH4, ITK, ITLN2, ITM2A, ITM2C, ITPA, ITPK1, ITPKA, ITPKB, ITPKB-IT1, ITPKC, ITPR1, ITPR1-DT, ITPR2, ITPR3, ITPRID2, ITPRIP, ITPRIPL1, ITSN1, ITSN2, IVD, IVL, IVNS1ABP,
IWS1, IZUMO1, IZUMO4, JADE1, JADE2, JADE3, JAG1, JAG2, JAGN1, JAK1, JAK2, JAK3, JAKMIP1, JAKMIP1-DT, JAKMIP2, JAM2, JAM3, JAML, JARID2, JARID2-AS1, JCAD, JCHAIN, JDP2, JKAMP, JMJD1C,
JMJD4, JMJD6, JMJD7, JMJD8, JMY, JOSD1, JOSD2, JPH1, JPT1, JPT2, JPX, JRK, JRKL, JSRP1, JTB, JTB-DT, JUN, JUNB, JUND, JUP, KALRN, KANK1, KANK1-AS1, KANK2, KANK3,
KANSL1, KANSL1-AS1, KANSL1L, KANSL2, KANSL3, KANTR, KARS1, KASH5, KAT14, KAT2A, KAT2B, KAT5, KAT6A, KAT6B, KAT7, KAT8, KATNA1, KATNAL1, KATNAL2, KATNB1, KATNBL1, KATNIP, KAZALD1, KAZALD1-DT, KAZN,
KBTBD11, KBTBD11-OT1, KBTBD2, KBTBD3, KBTBD4, KBTBD6, KBTBD6-DT, KBTBD7, KBTBD8, KCMF1, KCNA2, KCNAB1, KCNAB2, KCNB1, KCNB2, KCNC1, KCNC3, KCNC4, KCND2, KCND3, KCNE3, KCNG1, KCNG3, KCNH1, KCNH2,
KCNH3, KCNH4, KCNH6, KCNH8, KCNIP1-AS1, KCNIP2, KCNIP2-AS1, KCNIP3, KCNJ1, KCNJ11, KCNJ15, KCNJ2, KCNJ2-AS1, KCNJ4, KCNJ5-AS1, KCNK1, KCNK12, KCNK5, KCNK7, KCNMA1, KCNMB4, KCNN1, KCNN2, KCNN3, KCNN4,
KCNQ1, KCNQ1OT1, KCNQ2, KCNQ4, KCNQ5, KCNS1, KCNS3, KCNT1, KCNV1, KCTD1, KCTD10, KCTD11, KCTD12, KCTD13, KCTD14, KCTD16, KCTD17, KCTD18, KCTD19, KCTD2, KCTD20, KCTD21, KCTD21-AS1, KCTD3, KCTD5,
KCTD6, KCTD7, KCTD8, KCTD9, KDELR1, KDELR2, KDELR3, KDF1, KDM1A, KDM2A, KDM2B, KDM3A, KDM3B, KDM4A, KDM4B, KDM4C, KDM4D, KDM5A, KDM5B, KDM5C, KDM5D, KDM6A, KDM6B, KDM7A, KDM7A-DT,
KDM8, KDSR, KDSR-DT, KEAP1, KGD4, KHDC1, KHDC1-AS1, KHDC4, KHDRBS1, KHDRBS2, KHDRBS3, KHK, KHNYN, KHSRP, KIAA0232, KIAA0319, KIAA0319L, KIAA0513, KIAA0586, KIAA0753, KIAA0825, KIAA0930, KIAA1143, KIAA1191, KIAA1191P1,
KIAA1217, KIAA1328, KIAA1549, KIAA1549L, KIAA1586, KIAA1671, KIAA1958, KIAA2013, KICS2, KIDINS220, KIF11, KIF13A, KIF13B, KIF14, KIF15, KIF16B, KIF17, KIF18A, KIF18B, KIF19, KIF1B, KIF1C, KIF20A, KIF20B, KIF21A,
KIF21B, KIF22, KIF23, KIF23-AS1, KIF26B, KIF27, KIF2A, KIF2C, KIF3A, KIF3B, KIF3C, KIF4A, KIF5C, KIF7, KIF9, KIFAP3, KIFBP, KIFC1, KIFC2, KIFC3, KIN, KIR3DX1, KIRREL2, KIRREL3, KIRREL3-AS3,
KITLG, KIZ, KL, KLC1, KLC2, KLC3, KLC4, KLF10, KLF11, KLF13, KLF14, KLF16, KLF2, KLF2-DT, KLF2P2, KLF4, KLF5, KLF6, KLF7, KLHDC1, KLHDC10, KLHDC2, KLHDC3, KLHDC4, KLHDC8A,
KLHDC8B, KLHDC9, KLHL11, KLHL12, KLHL17, KLHL18, KLHL2, KLHL20, KLHL21, KLHL22, KLHL24, KLHL25, KLHL26, KLHL27, KLHL28, KLHL29, KLHL3, KLHL32, KLHL36, KLHL42, KLHL5, KLHL6, KLHL7, KLHL8, KLHL9,
KLK10, KLK2, KLKB1, KLKP1, KLLN, KLRC1, KLRC2, KLRD1, KLRG1, KLRK1, KLRK1-AS1, KMO, KMT2A, KMT2B, KMT2C, KMT2D, KMT2E, KMT5A, KMT5B, KMT5C, KNL1, KNOP1, KNSTRN, KNTC1, KPNA1,
KPNA2, KPNA2P1, KPNA3, KPNA4, KPNA5, KPNA6, KPNB1, KPNB1-DT, KPTN, KRABD2, KRABD3, KRABD4, KRABD5, KRAS, KREMEN1, KRI1, KRIT1, KRR1, KRT10, KRT10-AS1, KRT13, KRT18, KRT18P59, KRT7, KRT8,
KRT85, KRTAP12-4, KRTAP12-5P, KRTAP17-1, KRTAP20-1, KRTAP21-3, KRTAP5-14P, KRTAP5-5, KRTAP5-8, KRTAP5-AS1, KRTCAP2, KRTDAP, KSR1, KSR2, KTI12, KTN1, KTN1-AS1, KXD1, KY, KYAT1, KYAT3, L2HGDH, L3HYPDH, L3MBTL1, L3MBTL2,
L3MBTL3, L3MBTL4, L3MBTL4-AS1, LACC1, LACTB, LACTB2, LACTB2-AS1, LAG3, LAGE3, LAIR1, LAIR2, LAMA2, LAMA3, LAMA4, LAMA5, LAMB3, LAMC1, LAMC2, LAMP1, LAMP2, LAMP3, LAMTOR1, LAMTOR2, LAMTOR3, LAMTOR4,
LAMTOR5, LAMTOR5-AS1, LANCL1, LANCL2, LAP3, LAPTM4A, LAPTM4B, LAPTM5, LARGE-AS1, LARGE1, LARGE1-AS1, LARGE2, LARP1, LARP1B, LARP4, LARP4B, LARP4B-DT, LARP7, LARS1, LARS2, LAS1L, LASP1, LAT, LAT2, LATS1,
LATS2, LAX1, LAYN, LBH, LBHD1, LBR, LBX2, LCA5, LCA5L, LCDR, LCE3A, LCK, LCLAT1, LCMT1, LCMT1-AS1, LCMT2, LCN15, LCN8, LCOR, LCORL, LCP1, LCP2, LCT-AS1, LDAF1, LDAH,
LDB1, LDC1P, LDHA, LDHB, LDLR, LDLRAD3, LDLRAD4, LDLRAP1, LDOC1, LEAP2, LECT2, LEF1, LEF1-AS1, LEFTY1, LEFTY2, LEKR1, LEMD1, LEMD2, LEMD3, LENG1, LENG8, LENG8-AS1, LENG9, LEO1, LEPR,
LEPROT, LEPROTL1, LERFS, LETM1, LETM2, LETMD1, LFNG, LGALS1, LGALS14, LGALS3, LGALS3BP, LGALS8, LGALS8-AS1, LGALSL, LGI4, LGMN, LGR4, LGR4-AS1, LGR6, LHFPL1, LHFPL3-AS1, LHFPL4, LHFPL5, LHFPL6, LHPP,
LHX2, LHX4, LHX6, LHX8, LHX9, LIAS, LIAT1, LIF, LIF-AS2, LIFR, LIG1, LIG3, LIG4, LILRB1, LILRB4, LIMA1, LIMCH1, LIMD1, LIMD2, LIME1, LIMK1, LIMK2, LIMS1, LIN28B-AS1, LIN37,
LIN52, LIN54, LIN7B, LIN7C, LIN9, LINC-PINT, LINC-ROR, LINC00158, LINC00173, LINC00184, LINC00210, LINC00229, LINC00240, LINC00283, LINC00305, LINC00309, LINC00310, LINC00336, LINC00339, LINC00347, LINC00415, LINC00426, LINC00454, LINC00463, LINC00466,
LINC00467, LINC00471, LINC00472, LINC00494, LINC00501, LINC00506, LINC00528, LINC00539, LINC00574, LINC00607, LINC00609, LINC00612, LINC00619, LINC00620, LINC00629, LINC00635, LINC00652, LINC00662, LINC00664, LINC00665, LINC00667, LINC00680, LINC00682, LINC00847, LINC00853,
LINC00861, LINC00863, LINC00869, LINC00877, LINC00881, LINC00886, LINC00896, LINC00908, LINC00910, LINC00921, LINC00926, LINC00933, LINC00937, LINC00941, LINC00954, LINC00957, LINC00960, LINC00964, LINC00968, LINC00972, LINC00973, LINC00996, LINC01010, LINC01011, LINC01012,
LINC01014, LINC01018, LINC01020, LINC01031, LINC01053, LINC01074, LINC01089, LINC01091, LINC01095, LINC01102, LINC01108, LINC01116, LINC01124, LINC01126, LINC01128, LINC01132, LINC01134, LINC01140, LINC01143, LINC01144, LINC01145, LINC01152, LINC01159, LINC01162, LINC01163,
LINC01191, LINC01206, LINC01215, LINC01221, LINC01227, LINC01229, LINC01231, LINC01251, LINC01258, LINC01259, LINC01260, LINC01262, LINC01273, LINC01275, LINC01278, LINC01280, LINC01305, LINC01322, LINC01336, LINC01347, LINC01348, LINC01353, LINC01359, LINC01366, LINC01375,
LINC01399, LINC01409, LINC01410, LINC01426, LINC01431, LINC01436, LINC01460, LINC01465, LINC01480, LINC01485, LINC01490, LINC01494, LINC01503, LINC01506, LINC01511, LINC01526, LINC01531, LINC01538, LINC01547, LINC01569, LINC01572, LINC01585, LINC01586, LINC01600, LINC01605,
LINC01607, LINC01619, LINC01623, LINC01625, LINC01629, LINC01634, LINC01635, LINC01637, LINC01664, LINC01671, LINC01679, LINC01684, LINC01686, LINC01694, LINC01697, LINC01703, LINC01704, LINC01750, LINC01756, LINC01775, LINC01778, LINC01779, LINC01780, LINC01781, LINC01805,
LINC01806, LINC01816, LINC01825, LINC01844, LINC01849, LINC01852, LINC01853, LINC01864, LINC01871, LINC01890, LINC01893, LINC01910, LINC01914, LINC01919, LINC01920, LINC01923, LINC01929, LINC01931, LINC01960, LINC01962, LINC01970, LINC01972, LINC01990, LINC02014, LINC02018,
LINC02024, LINC02028, LINC02029, LINC02032, LINC02052, LINC02056, LINC02064, LINC02067, LINC02068, LINC02090, LINC02093, LINC02099, LINC02118, LINC02166, LINC02168, LINC02174, LINC02175, LINC02179, LINC02200, LINC02202, LINC02217, LINC02219, LINC02236, LINC02245, LINC02249
